Organism: Mus musculus
Source: Mouse Genome Informatics, Mammalian Phenotype annotations of single-gene genotypes

Genes whose perturbation gives this phenotype (3):
- Bap1 (Brca1 associated protein 1): Bap1<em2Test>/Bap1<+> PMID:26896281
- Hic1 (hypermethylated in cancer 1): Hic1<tm1Sbb>/Hic1<+> PMID:12539045
- Men1 (multiple endocrine neoplasia 1): Men1<tm1Zqw>/Men1<+> PMID:12819299

Phenotype: increased pancreatic islet cell carcinoma incidence
greater than the expected number of malignant neoplasms arising in the pancreatic islet cells, occurring in a specific population in a given time period
Identifier: MP:0010348
Parent terms: is a increased carcinoma incidence; is a increased pancreas tumor incidence
